Organism: Mus musculus
Source: Enrichr library MGI Mammalian Phenotype Level 4 2024
Set type: genes associated with a phenotype
Resource: http://www.informatics.jax.org/

Genes (17):
Adipoq, Eif3m, Foxp2, Atf4, Chaserr, Ptgs2, Pparg, Jund, Gpat3, Plin1, Prcp, G0s2, Npy, Agr2, Zfp217, Rbl1, Pde10a

Gene list: Decreased Total Fat Pad Weight MP:0008907
